GO term: galactoside 2-alpha-L-fucosyltransferase activity
Species: Macaca mulatta
Database: Gene Ontology annotations
Description: Catalysis of the reaction: GDP-L-fucose + beta-D-galactosyl-R = GDP + alpha-L-fucosyl-(1,2)-beta-D-galactosyl-R.
Identifier: GO:0008107
Synonyms: alpha(1,2)-L-fucosyltransferase activity
Parent terms: is a alpha-(1,2)-fucosyltransferase activity
Aspect: molecular function
Evidence codes: IBA biological aspect of ancestor; IEA electronic annotation

Genes annotated directly (3):
- A0A5F7ZUL7: enables, IBA; IEA
- FUT1 (fucosyltransferase 1): enables, IBA; IEA
- LOC722582: enables, IBA; IEA
